GO term: carbohydrate phosphorylation
Species: Rattus norvegicus
Database: Gene Ontology annotations
Description: The process of introducing a phosphate group into a carbohydrate, any organic compound based on the general formula Cx(H2O)y.
Identifier: GO:0046835
Parent terms: is a carbohydrate metabolic process; is a phosphorylation
Aspect: biological process
Evidence codes: IDA direct assay; IEA electronic annotation; ISO sequence orthology; ISS sequence or structural similarity

Genes annotated directly (15):
- Hkdc1 (hexokinase domain containing 1): involved in, IEA
- Pomk (protein-O-mannose kinase): involved in, ISS; IEA; ISO
- Galk1 (galactokinase 1): involved in, IDA PMID:14304841; IEA
- Tkfc (triokinase and FMN cyclase): involved in, ISO
- Gck (glucokinase): acts upstream of or within, ISO | involved in, IDA PMID:15138155; IDA PMID:9109397
- Rbks (ribokinase): involved in, IEA
- Fcsk (fucose kinase): involved in, ISO
- Fggy (FGGY carbohydrate kinase domain containing): involved in, IEA; ISO
- Pfkfb1 (6-phosphofructo-2-kinase/fructose-2,6-biphosphatase 1): involved in, IDA PMID:7619077
- Gnptab (N-acetylglucosamine-1-phosphate transferase subunits alpha and beta): acts upstream of or within, ISO | involved in, IEA; ISO
- Hk1 (hexokinase 1): involved in, IDA PMID:15574336; IEA; ISO
- Galk2 (galactokinase 2): involved in, IEA
- Gnptg (N-acetylglucosamine-1-phosphate transferase subunit gamma): involved in, ISO
- Hk2 (hexokinase 2): acts upstream of or within, ISO | involved in, IDA PMID:3900069; IDA PMID:6603359; IDA PMID:8619630; IEA
- Epm2a (EPM2A glucan phosphatase, laforin): involved in, IEA; ISO
